protein homodimerization activity
Drosophila melanogaster, Gene Ontology annotations

Binding to an identical protein to form a homodimer.

Identifier: GO:0042803
Parent terms: is a identical protein binding; is a protein dimerization activity
Aspect: molecular function
Evidence codes: EXP inferred from experiment; IDA direct assay; IEA electronic annotation; IMP mutant phenotype; IPI physical interaction; ISS sequence or structural similarity

Genes annotated directly (90):
- 14-3-3zeta (14-3-3zeta): enables, IDA PMID:19920133
- Ace (Acetylcholine esterase): enables, IDA PMID:10892800
- ACOX1 (acyl-CoA oxidase 1): enables, IDA PMID:32169171
- Adh (Alcohol dehydrogenase): enables, IPI with Adh PMID:15581900
- ase (asense): enables, IPI with ase PMID:8565819
- Atf-2 (Activating transcription factor-2): enables, IDA PMID:15788564
- Blos2 (Biogenesis of lysosome-related organelles complex 1, subunit 2): enables, IDA PMID:20015953
- bru3 (bruno 3): enables, IDA PMID:15181172
- bun (bunched): enables, ISS PMID:9256356
- byn (brachyenteron): enables, IPI with byn PMID:11850413
- C1GalTA (Core 1 Galactosyltransferase A): enables, IDA PMID:35504880
- Cad74A (Cadherin 74A): enables, IPI with Cad74A PMID:17113384
- CadN (Cadherin-N): enables, IPI with CadN PMID:22171007
- ci (cubitus interruptus): enables, IDA PMID:19955409
- Clamp (Chromatin-linked adaptor for MSL proteins): enables, EXP (has input UniProtKB:Q8IGP5) PMID:35409222; IPI with Clamp PMID:35409222; IEA
- corto (corto): enables, IPI with corto PMID:12771214
- Cp190 (Centrosomal protein 190kD): enables, IDA PMID:26649574
- CtBP (C-terminal Binding Protein): enables, IDA PMID:21468031
- ctp (cut up): enables, IMP PMID:15051340; IMP PMID:15581372; IDA PMID:17428790; IDA PMID:17551010; 1 more
- Dlc90F (Dynein light chain 90F): enables, IDA PMID:17428790; IDA PMID:17551010; IDA PMID:19759397
- dpp (decapentaplegic): enables, IPI with dpp PMID:15797386; IDA PMID:28826503
- Dronc (Death regulator Nedd2-like caspase): enables, IDA PMID:16446367
- dsx (doublesex): enables, IDA PMID:18184648
- E(spl)m5-HLH (Enhancer of split m5, helix-loop-helix): enables, IPI with E(spl)m5-HLH PMID:8078474
- E(spl)m8-HLH (Enhancer of split m8, helix-loop-helix): enables, IPI with E(spl)m8-HLH PMID:8078474
- EcR (Ecdysone receptor): enables, IMP PMID:22628309
- et (eye transformer): enables, IDA PMID:26658615
- exu (exuperantia): enables, IDA PMID:27376588; IEA
- Fic (Fic domain-containing protein): enables, IDA PMID:29089387
- FoxP (Forkhead box P): enables, IDA PMID:30753188
- fu (fused): enables, IDA PMID:21852395
- Gal (beta galactosidase): enables, IPI with Gal
- Glyp (Glycogen phosphorylase): enables, IDA
- grh (grainy head): enables, IPI with grh PMID:20599892
- grim (grim): enables, IPI with grim PMID:23940367
- Gsc (Goosecoid): enables, IPI with Gsc PMID:9449676
- Gyc88E (Guanylyl cyclase at 88E): enables, IPI with Gyc88E PMID:18044974
- Hml (Hemolectin): enables, IDA PMID:11563973
- ihog (interference hedgehog): enables, IDA PMID:17077139
- inc (insomniac): enables, IDA PMID:23055946
- Khc-73 (Kinesin heavy chain 73): enables, IDA PMID:21169635
- Lac (Lachesin): enables, IDA PMID:16682215
- Lam (Lamin): enables, IPI with Lam PMID:8776884
- Liprin-beta (Liprin-beta): enables, IPI with Liprin-beta PMID:21084592
- Liprin-gamma (Liprin-gamma): enables, IPI with Liprin-gamma PMID:21084592
- lolal (lola like): enables, IDA PMID:21821048
- Mhc (Myosin heavy chain): enables, IDA PMID:8995523
- mirr (mirror): enables, IPI with mirr PMID:16203991
- mod(mdg4) (modifier of mdg4): enables, IDA PMID:21821048
- ncd (non-claret disjunctional): enables, IDA PMID:17141610
- oc (ocelliless): enables, IPI with oc PMID:9449676
- Orc6 (Origin recognition complex subunit 6): enables, IDA PMID:25355953
- Orco (Odorant receptor co-receptor): enables, IPI with Orco PMID:16402857
- Ork1 (Open rectifier K[+] channel 1): enables, IPI with Ork1 PMID:19564427
- otk (off-track): enables, IPI with otk PMID:25010066
- otk2 (off-track2): enables, IPI with otk2 PMID:25010066
- pnut (peanut): enables, IDA PMID:8636235
- Pph13 (PvuII-PstI homology 13): enables, IDA PMID:20667913
- Psn (Presenilin): enables, IPI with Psn PMID:11557046
- psq (pipsqueak): enables, IDA PMID:21821048
- rau (rau): enables, IDA PMID:24194583
- rdx (roadkill): enables, IDA PMID:19955409
- REPTOR-BP (REPTOR-binding partner): enables, IDA PMID:25920570
- robo2 (roundabout 2): enables, IDA PMID:20206526
- rpr (reaper): enables, IDA PMID:20837774
- Scr (Sex combs reduced): enables, IDA PMID:22564794
- se (sepia): enables, IPI with se PMID:16712527
- Septin1 (Septin 1): enables, IDA PMID:8636235
- Septin2 (Septin 2): enables, IDA PMID:8636235
- shg (shotgun): enables, IPI with shg PMID:17113384
- Shrm (Shroom): enables, IDA PMID:22493320
- slpr (slipper): enables, ISS PMID:11825878
- smo (smoothened): enables, IDA PMID:21852395
- spz (spatzle): enables, IDA PMID:18790733
- step (steppke): enables, IPI with step PMID:25540427
- svp (seven up): enables, IPI with svp PMID:8524239; IEA
- Syt1 (Synaptotagmin 1): enables, IDA PMID:23283333
- Syx5 (Syntaxin 5): enables, IPI with Syx5 PMID:7929581
- Ten-a (Tenascin accessory): enables, IDA PMID:22425994; IEA
- Ten-m (Tenascin major): enables, IDA PMID:22425994; IEA
- Tpi (Triose phosphate isomerase): enables, IDA PMID:27031109; IEA
- Trl (Trithorax-like): enables, IDA PMID:11927561; IDA PMID:21821048
- trp (transient receptor potential): enables, IPI with trp PMID:9215637
- trsn (translin): enables, IPI with trsn PMID:17275950
- trx (trithorax): enables, IDA PMID:11313484
- Trxr1 (Thioredoxin reductase 1): enables, IDA PMID:11158675
- ttk (tramtrack): enables, IPI with ttk PMID:12384587; IDA PMID:21821048
- twi (twist): enables, IPI with twi PMID:11688563
- wbl (windbeutel): enables, IPI with wbl PMID:12941941
- wek (weckle): enables, IDA PMID:16782008; IEA

Genes annotated directly: enables, IEA (6):
- CG6654 (uncharacterized protein)
- Gpdh1 (Glycerol-3-phosphate dehydrogenase 1)
- Gpdh2 (Glycerol-3-phosphate dehydrogenase 2)
- Gpdh3 (Glycerol-3-phosphate dehydrogenase 3)
- Nadk2 (NAD kinase 2, mitochondrial)
- Roe1 (Roe1)

Genes annotated directly: enables, ISS (7):
CG11263, CG13202, CG42259, Coprox, GckIII, IPIP, Madm
